Organism: Homo sapiens
Source: Harmonizome dataset GO Biological Process Annotations 2015
Set type: biological process

Genes (34):
ARCN1, ATP6AP2, ATP7A, ATRN, BCL2L11, BLOC1S3, CD63, CITED1, DCT, DOCK7, DRD2, EDA, EDAR, EN1, FIG4, GNA11, GNAQ, HPS1, HPS3, HPS5, KIT, LEF1, LYST, MC1R, NF1,
PAX3, POMC, SHROOM2, SHROOM3, SNAI2, SZT2, TH, ZEB2, ZIC2

Set: pigmentation
The accumulation of pigment in an organism, tissue or cell, either by increased deposition or by increased number of cells. (Gene Ontology, GO_0043473)
Link: http://amigo.geneontology.org/amigo/term/GO:0043473
